Organism: Homo sapiens
Source: Harmonizome dataset DisGeNET Gene-Disease Associations
Set type: disease
Association: gene-disease associations curated from genetic association studies
Measurement: genetic association by data aggregation from genome-wide association and other genetic association studies

Genes (19):
CARD9, CCR1, CD101, DBF4, ELK3, ENO1, FCGR1A, FXYD4, HSP90AA1, IFIT2, IFNG, IL17A, LRRCC1, MAP1LC3B, MBL2, MTOR, MTX1, PSAP, SETD1A

Gene set: Invasive Candidiasis
Link: https://www.disgenet.org/browser/0/1/0/C1609535
